Organism: Homo sapiens
Source: Human Phenotype Ontology gene annotations

Genes with this phenotype in their diseases (4):
- COL4A3 (collagen type IV alpha 3 chain): Autosomal recessive Alport syndrome (ORPHA:88919, occasional); X-linked Alport syndrome (OMIM:301050)
- COL4A4 (collagen type IV alpha 4 chain): autosomal recessive Alport syndrome (OMIM:203780); Autosomal recessive Alport syndrome (ORPHA:88919, occasional); X-linked Alport syndrome (OMIM:301050)
- COL4A5 (collagen type IV alpha 5 chain): X-linked Alport syndrome (ORPHA:88917, frequent); X-linked Alport syndrome (OMIM:301050); X-linked Alport syndrome-diffuse leiomyomatosis (ORPHA:1018, occasional)
- COL4A6 (collagen type IV alpha 6 chain): X-linked Alport syndrome-diffuse leiomyomatosis (ORPHA:1018, occasional)

Phenotype: Anterior lenticonus
A conical projection of the anterior surface of the lens, occurring as a developmental anomaly.
Identifier: HP:0011501
Parent terms: is a Lenticonus
